Organism: Homo sapiens
Source: ChEA3 tissue library, osteoblast
Content: genes co-expressed with the factor in samples of this tissue

Co-expressed genes (300):
ZNF324, KPNA6, GCN1, FAM53B, LETM1, HERC2, TXLNA, ZBED1, RBM15B, MTMR4, ZNF792, ZNF407, ZZEF1, FBXO21, FANCF, USP22, ZNF587B, NUTM2B, ZSCAN25, GNL3L, MGA, ZNF746, LMTK2, MSL2, MID1IP1,
TMX2P1, CHD4, HERC1, PPP1R3D, SBF1, TBC1D14, GUSBP9, POMK, THRAP3, ARHGEF11, MED13L, MEIS3P1, CTDP1, AMFR, ZNF236, ABCC4, NF2, STARD7, RP11-1415C14.3, HPS6, BRF1, CC2D1B, BIRC6, TATDN2P2, GOLGA3,
SND1, ZNF805, NSD1, UBR5, RP11-598P20.3, UTP20, JAK1, KLHL11, DSE, RP11-98J23.2, MTOR, ZXDA, RP11-449H3.3, DIP2B, RREB1, TRIO, DDI2, ZBED6, RP11-8L18.3, ASB13, KDM5A, RP11-592P9.3, TCAF1P1, PIK3R4, CASTOR2,
VPS18, RP11-124L9.1, RBM15, AKR1E2, EIF1AD, DENND5A, KLHL8, RP11-307N16.6, PCDHGB9P, AMBRA1, DUSP10, SOCS3, TRIM17, RELL1, SLC4A7, AMOTL2, RIOX1, WDR7, ZNF8-ERVK3-1, RGPD8, CTC-527H23.1, KAT14, HDLBP, KIAA0513, FRRS1,
RPL3P6, TENM4, PCDH18, PTPRS, VPS13D, TBC1D16, ZNF132, PRR14L, CHD8, INO80, DYRK1A, RP5-916O11.3, SMG1P4, TMEM33, PELI2, RP11-458D21.5, ZNF516, RNF169, RBBP5, DNM1P47, DDX18P5, IPO8P1, ZNF221, RPN1, RNF216,
TULP4, RCC1L, KRT18P60, AP004290.1, RP11-231N9.1, H2AC7, MID2, SMG1P1, ZNF460, TNRC6B, RPL17P17, RPL7P52, ARMC5, ZNF490, ZNF398, CSNK1A1, NUP98, HAPSTR1, SNRPGP18, ZNF709, RP11-272L13.2, RPL18P10, STXBP5, MAPK6P3, SMG1P3,
GAPDHP61, N4BP2, SEPTIN7P6, RP11-410C4.2, HLA-Z, TAS2R9, DIDO1, RP4-777G9.1, ZBTB24, FOXK1, SLC35F6, ATG2B, ZNF658, ELOBP4, POLR1A, HSBP1P1, ZNF74, GPR22, H4C4, TCF20, CTD-2008O4.1, INSIG1, TNPO1P1, RAB37, RP11-666A8.11,
RIMBP3, COL1A2, NBAS, RP11-277I20.2, RP11-176H8.1, RPTOR, TIGD2, ATAD2B, RP11-768G7.1, SLC16A7, RP4-633I8.3, KRT8P46, CSNK1G2P1, HECTD1, RP11-532F6.2, ASAH2B, NOTCH2, AC000367.1, AC096949.1, CHCHD4P5, ASTE1, RP13-461N9.2, AC007790.4, LARP4P, ZNF551,
RP11-529H22.1, ZNF786, KRT18P12, H2AC15, HSPD1P11, PHB1P2, RP11-322D14.1, ANKRD27, NFU1P2, RP11-572F4.1, DGCR2, TRAPPC2P2, ILF2P1, INSYN2A, RP11-1415C14.4, COPG1, RP11-351O1.4, RHOBTB1, TRAJ5, LIG3, ZNF75BP, H2AC20, USP51, AC004945.1, STON2,
ZNF772, RPSAP6, AC074375.1, KANSL1, AP5B1, GAN, LARP4B, RP11-486G15.1, FAAP100, RP3-453I5.2, FOXO3B, CCDC7, RPS3AP42, AP000857.2, KRT18P31, MAPK14, SLC25A47P1, CAMSAP1, RP11-21M7.2, RPL26P9, B3GALNT1P1, KCNJ13, PCNAP1, TNPO3, RP11-81B10.2,
MTRNR2L10, RP11-795J1.2, OR3D1P, PTPN14, TMEM14EP, ECPAS, RPS26P5, AC083875.2, ACOX1, H4C2, RP1-102G20.4, DAOA, RP11-384A12.1, ZSCAN12, RP11-445J14.1, RP11-170N16.2, MARK2P8, RTL1, RP11-272L13.4, AC005086.3, GTF3C1, SUMO2P14, RPS16P5, FBH1, CCDC150P1,
BLID, DSEL, ARID1B, RP11-154D3.1, COX6CP15, PRR13P1, RP11-1264N5.1, FUT8, H3-7, RP11-3K24.3, AL358113.1, AC003989.3, TAS2R13, TAS2R30, RP11-39E3.5, CFL1P3, H2AC21, AC069213.4, CTB-159G17.4, CARMIL1, H2AC4, KIAA0825, H4C5, AC093084.1, SLC39A9

Transcription factor: ZNF324B (zinc finger protein 324B)
